# MSppapp

Organism: Caenorhabditis elegans
Source: WormBase anatomy annotations

embryonic cell

Genes expressed here (4):
- egl-18 (Putative transcription factor egl-18): WBPaper00004833
- elt-6 (Transcription factor elt-6): WBPaper00040986; WBPaper00004833
- hlh-2 (Helix-loop-helix protein hlh-2): WBPaper00002826
- med-1 (GATA-type domain-containing protein): WBPaper00004636

Genes expressed here: WBPaper00040986 (21):
eef-1A.1, R144.3, tbx-9, hlh-1, ceh-21, F21D5.9, dhhc-10, tbx-8, fkh-4, sdz-28, egl-27, lin-26, pal-1, cdc-5L, myrf-2, saeg-2, eor-1, C25D7.10, nhr-49, sup-37, ceh-41

Identifier: WBbt:0006073
Parent terms: is a embryonic cell
